H3K4me1_embryonic fibroblast_mm9_1 (part 4 of 4)
Mus musculus (genes given as human orthologs), Harmonizome dataset ENCODE Histone Modification Site Profiles

Set type: histone modification site profile
Association: gene-histone modification site profile associations by modification of histone near gene in cell line
Measurement: histone DNA-binding by ChIP-seq

Genes, continued:
NQO1, NBR1, PRPSAP1, GCSH, SERPINF1, IPMK, IRF8, PEX6, FAS, RANBP6, RNF112, GSN, SIKE1, FBXO27, KCNK1, DNMT3A, GPR180, HES2, SVIP, PLS1, RPP21, EGLN3, SPINK2, SPHKAP, PHF20L1,
CAP1, TCF7L2, LARGE2, MRPS35, BCKDHA, FAM221A, SLC36A4, HMX3, CAV2, PDK2, CNFN, ABCC5, DUSP3, RFTN2, SGCD, TCAF1, GLI1, MSC, SUSD1, MIR22, PXDC1, DCAF8, SLAIN2, MRPS17, PRELID1,
PTPRD, HPS3, ABCB8, TARBP1, POFUT4, COA4, EFR3B, DLX5, RRP1B, RXFP4, RSPH4A, DDX60, PPARA, BET1, RCN3, ASRGL1, KLF13, HR, C8orf58, NUDT18, EXO5, DNTT, ALDH1A3, MCM6, ABHD17B,
L2HGDH, SMIM3, CROCC, TBC1D9B, MRPL47, ALKBH7, SLC35H1, PLK1, ETS2, SGO1, REXO1, FIRRM, SAT2, GRAMD1A, SLC46A1, CHERP, SNORA62, SH3BP2, ASS1, SASH1, CDK2AP2, LNX1, PLCG2, KLF7, CRYBA2,
KIF5A, MRNIP, THAP7, NDUFA5, RDH5, GYG1, TMEM87A, SNN, TJAP1, PACRG, TBC1D9, PCYT2, SLC2A8, RNF183, METTL2A, TICRR, PDE7B, TMEFF1, MINDY4, ARHGAP31, GPR45, HMGXB3, SERTAD1, LRPAP1, DNAJB9,
RSRC2, KLHL29, LARP4B, ITGA8, SELENOO, B3GALNT1, CPXM2, GDPGP1, RUBCNL, ASCL3, MRGBP, ENTPD4, CASP8, CENPW, RGS6, CEP20, NF2, HOXD1, SLC6A17, SACK1G, CSK, CXCL3, MST1, NPTX2, SNX13,
RPL10A, AAAS, CASS4, RGS16, NAA16, RILP, C1orf54, MRGPRD, GPR135, ARSA, PPIL2, ECSCR, KIAA1549L, RAD23A, DOK5, CYP4V2, SMIM15, CLSTN1, PPP1R14C, COA6, LARP1B, NSUN6, MIR486-1, FAM91A1, SV2B,
DAB1, SEC31A, CCDC141, AKR7A2, SPOCK3, DUSP13B, CUL4A, PNPLA3, CHSY3, FAM171B, ASPH, NDUFA2, C1orf50, RNU12, MICOS10, MIR129-2, CDC25A, DHTKD1, H4C9, SEC14L5, TLCD3A, MTFR1, CASP6, SESN3, HSBP1,
ATP8B3, RPS24, MTF1, FGD3, ABHD12, GALR1, HP1BP3, PPIC, IQCE, OSR2, ART1, PTBP3, SCN7A, EXT2, ADAMTS14, MBD4, CMTM5, RNF19B, SNORD91A, TAF11, MIR301B, KCP, SCRN1, FOXJ1, SPON2,
POU2F2, SLC29A4, OLFM1, DGAT1, MPHOSPH10, GAPDH, ACAA1, FAM194C, RTN1, SLC35A1, BMP2, NPPB, DNAJB2, AFAP1, MAGEB3, IDH1, FBXW5, BCL2L13, HAUS5, PSMD4, AGBL2, GIPR, SUDS3, SERTM1, CHRNB4,
KRTAP5-4, THADA, HSD17B8, NEK4, GINS2, RBM24, SCAMP1, GOSR2, CLEC14A, C15orf40, SLC16A9, FIMP1, SPIN1, ST3GAL2, SLC16A11, KIF2A, DTX4, PTRHD1, FGFBP1, SLC26A11, PARP14, HMX2, ATP7B, SRSF12, GADD45G,
CNTLN, ME3, PODNL1, MEPCE, EMID1, SEMA3A, INSM1, CACNA2D3, GALNT2, GRIN2D, FGF21, NKAIN3, PDCD5, GARIN5A, ENTREP1, ATP6V0A1, MSMP, PNMA1, TMEM200B, FEZF2, MYO9B, KLF6, GPR19, IGSF9B, DTNB,
ILDR1, MRAP2, ADAM22, RNF114, GMNN, MAP2, DAPK1, FAM107B, MAP1LC3B, PDIA5, AMN1, MORN2, TMEM151B, LMNTD1, TMEM106C, DLG4, CREB5, OXCT1, REXO4, TIFA, NANOS1, NOL11, TIPRL, ADCYAP1R1, ANKRD40,
PRMT2, ENHO, NECTIN2, AP1M1, FKTN, NT5C3B, DLL1, GOLGA2, CHODL, PDK1, CHRNB2, PELP1, RXFP3, COQ8A, ORC3, BCL2, FUZ, COPS7A, LRRK1, KANK4, CCNA2, GJB6, BOP1, FZD10, FOXK1,
SPINT2, PLCD3, PCP4L1, PSD3, SAAL1, TSPOAP1, MCRS1, ATP6V0E2, ERLIN2, HELB, COL26A1, SCX, CIB1, PSMD8, LRRC39, SPACA7, PPP2R5D, DGCR2, MKS1, MKLN1, KLHDC1, CBX6, DLG5, CPLANE2, GPR87,
FAM131A, PTGES3L, RUMY1, COMMD9, PRSS50, ALOX15B, SLC25A40, ABAT, DNAH6, NDUFS2, NUBPL, COL1A2, KCTD16, EHBP1, TM4SF1, PCNX2, THUMPD2, ARHGEF15, MAP3K2, SPATA2L, RAB35, CTDSPL2, PARM1, PTMS, PSEN1,
SDF2L1, KCNAB1, LY6H, RAD52, RBPMS, SLC30A9, CHTF18, SACK1H, LMTK1, DLGAP2, SH3TC1, FNIP2, DERL2, DGKH, MEST, PAPOLA, SYNRG, PMM2, CC2D1B, IL17RA, HAUS6, BIRC3, FYTTD1, RAB44, DNAJC30,
EFCAB11, DACT2, DRD5, INTS4, SIDT1, CASP7, RAB12, ATP5PO, EMC3, TAFA2, NIT2, C9, SPTSSB, KLHL18, CEP350, BCAR3, NUDT4, SLC11A1, SNRPB, APLP2, TNFSF12, EIF3K, TBX3, TMEM240, COL8A2,
DIS3L2, SLC37A4, CHLSN, MSLNL, SNRNP70, SH3RF3, HCN4, TEX29, EGLN2, C16orf86, SKIL, NEURL4, RBM17, LACTB2, ANG, DHODH, LDB3, HLA-DOA, ACER2, THRB, FAM184A, NBEAL1, AGO2, SCAND1, DDX11,
MYBPH, PRSS2, ATP6V1G1, MGAT3, LSM1, OTUD7B, OLFML3, TMEM253, TCP11L2, SNW1, RASL11A, CCND1, CELF6, MEPE, H6PD, DDT, MROH8, SNORD7, SLC39A14, SGK3, GANC, ERGIC2, LTBP2, SUPT6H, ESYT1,
ENSA, CNTNAP4, TAGLN3, TNRC6C, TAL2, COL13A1, SVBP, TMEM41B, RPIA, IFT20, DGLUCY, EPG5, MESP2, ANKZF1, KCNN4, CEP290, SNX9, DAGLA, FGF20, NPAS4, FAM78A, ADM, KLF15, ELOVL7, PNO1,
BMP1, KCNF1, ESS2, QSOX1, H2AC25, RSPH3, RHBG, RFK, NEDD9, RABIF, SNORD42A, SUPT5H, TEX9, ENTR1, MMP9, TMEM256, TEX30, APOBEC3B, RGS2, GINS4, FBXW7, DHRS7B, AP2S1, SMARCB1, PTPRU,
ACADL, HABP2, CCT3, THUMPD1, MXD4, MYOF, IGFBP4, NMB, HNF1B, CDC50B, SSB, PODN, CNOT4, ADAM11, TMEM100, SIM2, ADIPOR1, SGSM3, PKNOX1, NIPSNAP1, NOL6, IRAG1, SMPD4, AGAP3, LETMD1,
FAH, FOXD2, CMTM6, COASY, RFC1, ARMC8, FAM131B, SRSF1, MPC1, CYB5R1, ADAM5, AMBP, NAIF1, SLC25A35, MYCN, ATP2A3, ADNP2, HLA-DQB1, ABCB4, NKX3-2, CUEDC2, GRP, RORC, MARCHF4, LRRD1,
KCND2, CRLF3, FOXF1, PRKAR1A, PSMA1, BTBD3, HSPB3, MAML1, NHSL3, SRGN, RAB33B, OPTN, RNF152, COQ10A, TMF1, ABCB9, EARS2, CACNA1H, MRPL35, EEIG2, HSPB7, EXOC2, FIZ1, TESK1, RRBP1,
STX3, HS3ST5, SOX8, NIPAL4, LHFPL2, BZW1, GRIA2, GPR173, NFIL3, HSPB1, SETD6, CDK5, STAG1, HOXC4, WDCP, HMOX1, FDXR, C9orf78, RAB24, LYSET, MAPKAPK5, SLC30A7, FRMD4A, PHYHD1, CA11,
PRXL2B, CEP152, NBEAL2, IDO1, DDX41, DERL3, GTF2B, KPNA4, TEX14, MIR203A, PHF20, MAP1B, CLDN15, PPP1R21, PRXL2C, CRYZL1, SART1, DEGS1, NPM1, GPR20, PMS2, MIR191, SMPDL3B, S1PR2, GLIS2,
RNF38, REST, LYRM7, C2CD4D, SELENOK, ARRDC2, MITF, MLANA, SRPX, BRK1, KCNN2, FEZ1, TNFRSF13C, MIR491, PARP8, FAM32A, IRF2, MACC1, IRF4, TMEM196, DPP7, MLLT3, FOXH1, GLRX2, STRADA,
HOXA10, SLC39A13, TMEM53, COPG1, HES7, NVL, SENP5, SFRP4, PICK1, MIR140, PPFIA1, TMEM11, SEC31B, SNX21, PDIA6, SPTBN2, POLR3H, PAM16, LRRC75B, CCDC40, CCDC157, KRR1, STIMATE, NOMO1, CYB5R2,
PXK, PCNT, TMEM132C, SNORD15A, RSPRY1, DNAJC9, NUP58, SLAIN1, NGRN, SLC25A27, ANKLE2, GRIN3B, FBXL5, CAPRIN1, YJU2, ACAT2, CUX2, PALS2, HSD11B2, SLC18A2, PLD1, IREB2, RALB, ST8SIA4, TGFBR2,
SCTR, BRME1, ESM1, TLE2, HTR5BP, CYP7B1, SMDT1, PROKR2, COL24A1, SCML4, SAP130, DOT1L, INPPL1, MLEC, TMEM235, DCAF15, SRCIN1, TERF1, SFT2D1, ADORA1, POGK, LRRC46, DDX19A, COL8A1, C1QL1,
BTBD6, CWC25, ENDOU, ANKRD2, EXD2, CNNM1, RRP1, ALKBH2, NUP133, RGS11, P3H3, DRGX, SNTB1, COX8A, RRN3, RIMBP2, ARHGDIA, NPB, HAPLN4, RPS6KA4, HIP1, IGF2BP2, HDAC11, TMEM35A, FBN1,
HNRNPH1, RBM20, GBA2, TAFA1, SLC35F5, SLC60A1, ADAMTSL4, MAD2L2, PDE4DIP, RAB2A, MUC1, PRORP, RAB2B, SLC7A8, MICALL1, EEPD1, KLHDC9, PPP1R27, CFAP91, COX7A2L, TMEM130, PAX2, TBR1, PAQR5, ADRM1,
NDUFAF6, DOCK6, CTNND2, TMEM200C, GFER, BAD, ABHD16A, KCNQ5, TMEM41A, INSYN1, SLC25A3, NOL10, ATP6V0B, PIGZ, STMN4, HTATIP2, PHLDB1, LRRC49, CHRDL2, CCDC24, MZF1, PANK2, PCED1A, ADRA1A, OGDH,
TMEM141, EPB41L4B, TMPPE, MPRIP, CBL, ITGA6, HACL1, GNG8, SARS2, PARD6B, GORASP1, CNEP1R1, GSKIP, ADPRHL1, FBXL6, M6PR, MTREX, LBP, INTS2, EIF2S2, CCDC150, RWDD2B, GET4, CYTH2, GPC5,
GGA1, TFPT, TM2D1, FUT4, TNFAIP1, SCNN1B, SLC16A14, DDX17, COQ8B, PPP1R3D, H2BC4, EXOSC10, DMAP1, PPP1R16B, CALR, ANKMY2, MIRLET7D, PDPR, LRRC7, ADRA2C, TMEM201, KLC3, PRDM8, GUCY2GP, SRM,
SIMC1, ADM2, GPR153, ABCG2, PI4KB, SLC1A4, PDGFB, LPCAT1, IL1RAP, GOLM2, FGF8, SQSTM1, PRMT3, SPNS1, LGALSL, CBLN1, CLGN, SPTLC2, MOB3A, MDM2, EHMT2, HACD3, MS4A15, TMEM185A, HRH2,
CLSTN3, CLHC1, FLT1, FNBP1L, KIF17, INSR, SMARCD3, AP4M1, IKZF4, ADRA1B, MIR5100, INTS6, FLVCR2, SHISA4, PSME3, THRA, PAXX, EVI2A, MVP, RNF31, CLIC5, HID1, H2BC26, SLC25A22, RNF115,
PDCL3, MYEF2, ITGB8, DHRS7, MEF2B, KCNK6, MPDZ, RNASEH2C, FANCF, CZIB, MELK, H2BC13, THRAP3, HAS1, RGS7BP, PER1, SLC23A2, LINGO4, LRG1, KCTD8, EMC1, HMGCL, SMPD5, PCOLCE, FAM168A,
BMPER, ACP3, HEY2, AKAP19, LRATD1, GAMT, HGF, PDGFRA, HHEX, CDKN1C, SNORD58B, TLE3, PPCS, SPACA1, GAS7, CST6, TMUB1, DCTN1, RLBP1, HTR3A, HERPUD2, NUP188, PHPT1, ABL1, CDK19,
ANXA6, VEGFD, SNORD37, KLHL35, ASB5, FOXP4, COA7, MIR136, CD46, KIF13A, KCNAB3, SEZ6L, RHBDL3, RIPK4, BBC3, SCEL, THAP6, SNAP23, C5orf52, RIMS1, RGL3, SRSF2, ABCA8, PRND, HSD17B1,
MXRA8, DFFB, EIF4A3, LANCL1, PRR15, C1orf21, NIPSNAP2, SLC6A8, MMP19, TMC7, PRKCH, EIF3D, NCF1, AP1S3, HIPK3, C1QTNF2, CCNT2, FNTA, FBXO8, GATAD2A, CDO1, SMOC1, SELENOF, SH3BP1, ANKRD35,
PNPO, MSN, ME1, MYOZ2, FAABTP, MEAK7, ESYT3, GTPBP10, APOBR, SNX1, FBXL19, PTPN13, OTOF, PAMR1, SLC35G2, SBNO2, GMPPA, ADAP1, SETX, STOM, MCRIP1, GRWD1, SGK1, GZMB, SIRPA,
SMAD5, PTPMT1, SH3TC2, NOTUM, CRIP2, FAM114A2, NAGK, BUD13, GNA14, MIS18BP1, TSLIG3A, EBF3, SLC39A1, GSTM1, STIL, PI4KA, RSAD1, FOS, MASP2, SEZ6L2, PHF21A, DGKQ, NXF1, TARS3, GRIP2,
BTBD8, SAMD10, ICOSLG, SPATA33, PLA1A, MAN2A2, SELENON, LIN52, DOC2A, FBXO7, GLRB, DCAF4, CEP63, SMYD3, TCIM, PATE1, S100A10, ATP5PB, HSPB9, DESI1, PPP2R5C, SLC66A2, MARK1, JUP, AKT1,
ST13, CD68, FOXL1, AIP, BMP8B, FBP2, PPIB, THAP3, RAC1, TCP11L1, BATF3, POLR3C, CCK, FCRLB, ATP6AP2, TBL1XR1, COMMD1, SPRYD4, DIS3, RGP1, FCHSD2, FGFR1, GDI1, GRHL3, CLP1,
INIP, CREBL2, PEX5, LIX1, ALDH3A1, JCAD, PSMB2, IGSF9, PROM1, MYL9, SNORD88A, RPL36AL, SNAP47, LAPTM4A, RRP9, HHAT, DDRGK1, PPP1CB, ATG16L2, LCMT2, SEMA3B, PLAC1, NDUFA3, HYDIN, POU2F1,
TFAP4, MOSMO, MRTFA, TMEM79, NTMT1, CFAP52, ATP8A1, DDB2, LRRC4C, TMEM161A, ASPNAT, SRGAP3, DLG1, PHETA1, CEP83, HUNK, MKNK1, CLIP3, CCRL2, MBOAT1, FAAP100, RPS15, SYNE4, FGF13, MRPL14,
SELENBP1, DIP2A, MIR761, CXCL2, MPZ, LCK, NUP35, ERCC2, MTMR12, CCNY, CELSR3, NKTR, ASXL1, AP1G2, LIN28A, FBXO6, RPL18A, IFNAR2, PTGS1, FOXB1, SLC25A19, GDE1, TIMCC, RAB11FIP5, APTX,
LRRC8C, PAK1IP1, AMN, PKN3, SORBS2, RPN2, TBX18, GIPC1, PITPNC1, AP1B1, EIF2D, FCF1, DEDD2, TAF8, MCEE, ADGRB3, PTK7, CAMTA1, FBXO16, EIF4G3, NRP1, SCAPER, DAAM2, ACBD4, RPAIN,
STK32B, NCLN, FAM219B, LENG1, PGAM2, PCGF1, CREBRF, ADAMTS10, KCNQ1, PTGES3, CCDC91, H3C8, GKAP1, SLC19A3, IGLON5, MYH10, GSTA4, OSGIN1, GTF2H4, MTA1, CXCL1, HOXA6, CLCN2, KDSR, CPXM1,
NNAT, GAS1, NUBP1, SLC7A5, PIK3IP1, MCOLN2, SNORD100, SAV1, NR2F6, SIRT4, LARP1, DCXR, C2orf42, TCHH, CTU2, DRC5, NUP93, CARNMT1, ERMAP, SLC10A7, GJB2, COPB2, AGAP2, ELK4, KCTD17,
HES3, BCAT1, PSMB9, MRPL9, DPYSL3, GID8, ETHE1, STRA6, PIM2, KIFBP, SLC38A2, MOB4, CYB561D2, CCL20, FRRS1, KCNK4, SNHG9, STX6, FERMT3, EPDR1, SPIRE1, CDYL2, ANO10, HACD2, NEK7,
CYB561, MTERF3, DCLRE1B, ANO3, TMEM218, CRELD1, EPPK1, GNS, EGFR, C11orf87, NCKIPSD, SOX21, PPP2R1B, DGCR8, TGIF1, CLDN7, HERPUD1, ARPC5L, GPR158, NUP214, PGGT1B, ANXA8, SCARB1, EIF6, CAVIN4,
MFAP3L, PABIR2, CIP2A, SALL3, TBC1D25, SOCS5, DCHS1, MRPS15, MSL2, SDF4, SLC4A7, PNMA8B, FGF14, SSC5D, ACSF2, SPP1, POP5, GSTA1, MAK16, THOC5, ST14, SF3B4, SLC52A2, LAMTOR2, PLXNA4,
DNAJC3, ANGPT2, FBL, BRIP1, NTRK1, IFIH1, ENTPD7, GPR39, NT5C1A, DBNDD2, SNAI1, CABIN1, IL1R1, SKA3, DBP, NOP53, TMEM128, IFT43, TBC1D4, CYTH3, SNORD49B, CCL8, ADGRE5, OCEL1, PABPN1,
MYO1H, ARHGAP26, FGFR3, RMDN1, IL6R, SUGP1, SNORD45C, NECAP1, ABI3, HDHD3, CCDC125, MGA, DOP1A, OGT, HK3, SHISA7, ARID1B, FGF7, HYOU1, TBC1D1, EDAR, EIF2AK2, SERP2, LHX5, ACSL1,
LRRN4, ITGBL1, POMGNT1, LRCH1, OSTM1, IRF2BP1, MED17, BMPR1A, TNFSF9, STAT5B, ELAVL4, AFG1L, EHD3, SARS1, DLX6, DNAAF2, SLC4A3, PYCARD, RIPK3, LDB1, SSH3, ALX3, KLHL9, SNHG7, NEURL3,
SLC5A8, KLHL25, H2BC14, SLC24A4, RAB3IL1, OPLAH, KCNA7, AGFG1, H4C6, KIF20A, SGPP1, RASL10A, NDST2, GPR119, SIRAL1, FASTKD2, MTPAP, ACCS, CMTM4, PHF23, NRN1, PLA2G6, SNORA61, GNPTG, GPT2,
LDLRAD4, SLC39A6, OCIAD1, FAM20C, FGF5, PROK2, FAM20B, APOLD1, SFT2D2, BIRC6, CA14, FHIP2B, HS3ST3B1, NUMB, LIMS2, SMC1A, NOPCHAP1, CDK4, SLC25A30, DBX1, MTIF3, PHYHIPL, CRHR1, INPP5F, DLX4,
NDUFA11, GGNBP1, ITIH2, PLAC8, MCHR1, MMP27, APOL6, ATG12, PVT1, CFAP96, CMPK1, RNU11, PARP3, MAP9, BICD2, BCL6B, SULT4A1, THOP1, EDEM3, KCNK12, LIMD2, ADGRB2, NTHL1, QDPR, PDZRN3,
NSMCE2, DUS3L, PEX12, IMMT, DUSP16, CLU, HSF2BP, S1PR3, FZD4, SPACA9, DNAJC7, SLC38A10, FEM1B, CD9, MIR143, SNORD65, ABI1, ASPHD1, NHLRC3, THBD, GAL3ST4, MIR27B, RBBP8NL, TMEM94, RGS9BP,
FAM193A, PIF1, ADAMTS5, RGMB, HASPIN, PTCH2, FEM1A, COX18, ABCC9, FBXO2, TANC1, HAND2, HCFC1R1, LIN37, H3C10, PINLYP, PCCB, GDF7, FCAMR, AURKAIP1, DEPDC7, BCR, ABLIM3, RBM5, MRPS21,
KISS1R, HNRNPA3, FXR1, CCDC50, CLIC6, LIPT2, FANCL, TMEM185B, SNX8, ISCA1, RIBC1, TAF4, KLF11, PRDM14, CYB5R4, SPHK1, JDP2, KLHL23, CBX1, ERG28, COPE, TM9SF1, SFRP2, PAN3, NYX,
OLIG3, RBCK1, HEATR6, PRR7, STX8, TANGO2, CC2D2A, DCTN5, PIERCE1, RRAGC, CTXN1, DCP1A, ART5, SPAST, CAGE1, AKAP10, ODAPH, RNASEH2B, ACAP3, MUS81, GNG10, GMEB1, MIR541, RAB20, LRRC1,
CDKL1, MOCS2, ELOVL2, MRPL20, RBSN, RNF150, CD74, PLIN4, SEPTIN3, DNPEP, HELZ2, HIRA, SLC6A15, TMEM171, BICRAL, MAPK12, PRRG2, SOD2, KTI12, TBCA, MROH1, NOD2, ALKBH4, CXCL17, RUNX1T1,
METTL16, ATP12A, NAPA, RMP64, LRWD1, NARS1, IRGM, IFIT1, SIN3A, APLF, HOXD12, TGS1, HCLS1, STK32A, CDC25C, DVL1, PAX8, CNKSR3, AS3MT, NR4A2, KHDRBS2, TARDBP, MAPK8, FBXO17, NMRAL1,
DENND11, HPS1, FABP4, RFTN1, GIT2, MORN5, MIR199B, TBC1D5, DZANK1, POLE3, TMEM239, CASC3, SNRPD2, SLC49A4, CYBRD1, C5orf34, C2CD2L, MRPS23, KCNE4, DAP, HMGN1, NMU, QPCTL, NRIP3, FZD8,
RAPGEF6, PEX1, PDE10A, FAM228B, PRELP, RACK1, CLDN14, BLMH, ERI3, BMF, ST6GALNAC4, SRPK2, MIR449C, LMNB2, ADIPOR2, SPC25, FOXO4, AFF3, RUBCN, PPP4R4, GNGT2, GDPD5, RFLNA, SAP30L, PCDH1,
LHX3, ALKBH6, RASGRF1, SNORA70, LOC101929469, THG1L, RGL1, ADI1, CTPS1, RHOC, IMP4, PLEKHO2, PLD2, CCDC9B, PTPN23, PCDHGA12, ECH1, METAP1, SAR1A, SLC2A3, CIPC, PQBP1, H1-0, CDC42EP2, DRC10,
MYBL2, SIPA1, MIR34A, H3C4, SLC6A9, COL4A3, C1D, MCIDAS, PRDM11, CFC1, MYOG, SLC47A2, NPAT, MANBA, SH2D1B, ARK2N, FKRP, OASL, HIVEP3, AMT, METTL17, LHX8, SMTNL2, NEK3, KLHL1,
ASPM, RPS13, ABCC10, RAB29, ARRDC1, ARHGAP11A, PLIN2, TIMM10, ADAT1, LDHA, FAHD2A, F3, LMAN2L, TEC, TMEM82, SHANK1, GUSB, HARS2, HHIPL1, COPS7B, MAIP1, HPS5, RAVER1, RGSL1, PTPRE,
CHRNA9, ATF5, NR2C2, PSMF1, TCTN2, LRRC4, PLEKHA3, TAMM41, STYX, AK3, CPQ, HSD3B7, PHF19, RIPOR1, TLK2, POLA2, NTRK3, SLC12A5, MARK4, FAF2, S100A13, NAV2, TMCO6, ARGLU1, NOP2,
ITGB6, ARF3, RBX1, SGO2, KIFC1, MRPL15, PRRC1, CCDC171, SLC2A4, FARP1, MAPK8IP1, IPO4, DHPS, GALR2, KRTAP5-5, RECQL4, SLC1A7, FBXO10, PIGY, RBP1, NINL, CIMIP5, LHFPL3, WASHC5, CCDC71,
SLC25A24, FBH1, OPTC, OSBPL5, SNORA41, CYTH4, MRPL3, TCF21, PDK4, CSTF3, POLE4, CA9, EMC10, ITGB7, CD2AP, PRPF40B, CTTN, RNF207, PREP, SCFD2, KMT5A, BNIP2, PSD, SYNGR3, IL23A,
ELF3, GLUD1, CTDP1, CD38, GLT1D1, TMEM191C, AARS1, MIR369, GSK3B, DONSON, PPP1R11, SNORD19, H2AC12, HS6ST3, KMT5B, MIS18A, CPSF4L, DACT3, SLC45A1, RAPSN, MAP4K3, CIBAR1, FICD, PHF2, NKX2-3,
ELMOD1, KLB, PPP2R5E, MVB12B, ADO, FAM241B, PHKA2, GDF10, DNAJA2, TIMELESS, GSTM5, RBM4, CNKSR2, IGFN1, RAB6B, CHAC1, GGT5, SLC11A2, NEUROG2, FAU, NRN1L, CWC15, JADE2, FYB1, EDEM2,
SLC45A3, CHPT1, FBN2, CEP89, ACLY, PPM1N, MAN2B1, RFC3, RBM38, CBLL1, FUBP1, MICB, BCL6, RPRM, EFNA4, MDH2, HECTD2, AFAP1L1, PIP5KL1, FXYD5, INTS13, SNORD52, TMEM132A, SEZ6, LEAP2,
OGA, PCDHAC2, GALNT4, RNF208, RCC1, MIGA2, HOXD11, VIRMA, ANKMY1, CAPN7, ETV3, SLC24A2, PRKN, GRHL1, C1orf159, CXCR6, HOXD8, CSNK2A1, IL34, AASS, SHLD1, DIO3OS, AIFM3, HAUS1, PTGR1,
MYLIP, GTF2H1, INSIG1, RASA2, OXLD1, EVA1C, CNPY4, RASGRP2, GJA3, VMA12, RPUSD1, CDIPT, NEGR1, MEF2A, PTGER4, HCN3, FTO, ECI1, SGCB, KRABD3, ATE1, PDGFD, TFG, GNPNAT1, SLC35D2,
TMEM186, ANXA11, PYGM, C21orf91, SUMO1, SBK1, CITED1, LIMD1, SLF2, SLC43A2, MICU3, ANKRD42, RWDD1, NDUFV3, BZW2, HCFC2, TENT5A, ALG6, TGFBR3L, TICAM1, E2F4, KPNA1, HMCES, PLPPR4, TCN2,
ATP13A2, MTFR2, ARL14, BAZ1B, EPHB6, NEDD8, FGF18, INPP4A, TNFRSF9, MCAT, PDRG1, FBXL14, LRRC3B, RNASE10, ECHDC2, PALM3, FAIM, MEI4, NT5DC2, CYP8B1, POLG2, CSF1R, SYMPK, ADAM19, SLBP,
RPS18, ELOF1, HUS1, LYPD1, SOAT1, KIAA0930, RAB32, ELFN2, RBM43, DENND6A, KBTBD2, LNX2, AKR1A1, PANX1, RPL12, PCSK4, CEP41, CIMAP1B, SARDH, INO80D, RAX, TM2D3, B9D1, SSH2, SBSN,
CD24, NSMCE1, FAM107A, DVL2, NRIP2, CCDC180, NTPCR, SSNA1, CALHM6, KATNAL1, EXOSC1, SCD5, DPY19L1, MOB3B, ATRAID, CDNF, DHX30, B3GNT1, TFAP2B, R3HCC1, LINGO2, STK38, GPR37, FGGY, RBKS,
TIPE3, CNIH2, ADGRF1, DCDC2, RBM10, CNOT1, ARMC6, CPD, CYP2J2, MIB2, LIN54, RPLP0, RRAD, EPB41L1, SPPL3, ABHD1, REM1, CHAC2, MTHFD2L, TMEM144, BCAP31, ZFTRAF1, NPAS3, HPSE2, ARID3A,
C8orf82, SWI5, POLDIP2, SHARPIN, RABL3, SLC39A7, SPZ1, MRPS18C, PCNX3, SP3, GPAT4, CTCF, ADPRH, SFSWAP, ARHGAP20, MLKL, GOLGA1, ICMT, B4GALT2, SEC24A, STKLD1, ARMH1, JPH1, ACAT1, DPM1,
SERHL, INTS1, TCEA1, P2RX3, REEP6, PEX16, EGLN1, ELAVL1, LEO1, MEIS3, MAPK8IP2, CD248, ACIN1, PCYOX1L, C14orf180, RAF1, CYP1B1, MIR802, TANK, TNFRSF1A, RPL14, ESD, CRYBG2, SEC14L2, C16orf90,
LRRC24, DHDDS, NGFR, KHNYN, STN1, CENPS, MME, RAB3GAP1, PPP1R15B, MED18, OSGEP, NCOA5, SPATA24, ING1, ALG1, ANAPC5, MFSD12, TMEM52B, RBM28, FMOD, MAGIX, PRLR, PHKA1, PPARGC1A, TIMM50,
CCNE1, PSPN, NOL7, CISD3, GTF2H2, ADCY9, MEDAG, ORC6, RUFY2, TGDS, ARHGEF19, SMOX, CMA1, NFATC1, SLC27A2, ITIH1, RDH13, PLA2G2E, MFSD1, RAB7B, GANAB, PTH1R, TMEM132B, AGO1, DTNA,
MEAF6, CEMIP, MLXIPL, S100A11, BOLA1, NDN, IRAG2, DYNLRB2, RTTN, AHSA1, MYOCD, C8orf48, AP4B1, POSTN, ITGB1BP1, DCAF5, ARHGEF28, GPN2, EPS8, MALT1, CCDC186, ASL, ALAD, PRMT7, SCNN1A,
IKZF3, ARL2, DDX27, CKAP2L, MAD1L1, NAT2, CHST11, PDE9A, SLC26A5, PEX19, MTMR6, GLIS3, TMEM222, MIS12, CTSF, PAIP2B, HOMER2, STYXL2, AHCYL1, DENND3, CYP27B1, PAX3, CDS1, NHEJ1, TFPI,
DARS2, ELP1, PRKG2, DPY19L4, PRKACA, SLC7A2, NEXN, SOX5, MRPL21, ETV1, MSL1, KLHL14, NOP10, OTOS, CCDC102A, MRPS12, PRSS48, THOC3, HNRNPM, SRPRA, CYGB, SLC2A2, LY75, ATP6V1H, ANKS1A,
ACAD10, RAD54L, ALDH1A2, RAD21, CCDC137, CENPT, SRR, ASF1A, DOCK9, TMEM161B, SLC35A4, C5orf24, SUCLG2, KCNS3, MAP3K8, NFS1, H2AC21, SIX2, PFN3, DUS4L, CMPK2, TMEM138, MAP1S, PNP, MRPL40,
B4GALT6, LAMTOR3, RPL37, HOATZ, MEIG1, ATP6V0C, OCIAD2, NPDC1, SUPT7L, RFX5, ETS1, SNTG2, H2BC6, GLI2, JAG2, TMEM50B, CDON, DSC3, SORT1, FNBP1, BORCS7, HIP1R, TM4SF4, MIR27A, DLC1,
PITPNA, RPAP3, MCUB, SSPOP, KIF22, CDK17, NFKBIE, SNORD22, ATM, NMNAT2, ARHGAP24, SLC9A6, BCKDK, POLG, TEX15, RPL36, RPS6KC1, KLHL7, LETM2, DCAKD, CADM1, EPOP, ATP5F1E, CEP170, CDC20,
SALL2, PITX1, MGMT, PFDN6, HOXA4, S100A14, IBA57, CFAP298, ANKFY1, B9D2, EFS, DNAI1, EMX1, ANGPTL4, SLC32A1, TMEM151A, PRKAR2A, KBTBD11, POU4F2, GHRH, SMAP2, FAM187B, BCL2L12, PEX11B, RUFY1,
CYP24A1, COLEC11, ST8SIA1, CTBP1, MSH5, HSD11B1, CEBPE, AK8, TENM4, SDC3, MGP, TMEM170B, ANO6, CALB1, EVA1A, KREMEN2, SDHD, PIN1, C1QL4, TENT5B, SEL1L3, GABRA1, NCCRP1, NPY2R, MIR3064,
SPG7, KLHL21, ARHGAP42, CPSF6, DLG2, RASSF4, INAFM1, GSTZ1, DUSP23, ARL6IP5, C1orf53, CAPN5, MED4, DUSP5, DDR1, KLHL30, LPP, HYLS1, LIG1, NAAA, GPRIN3, NMRK1, SERTAD2, GRM3, CHRM3,
HEATR3, CYB5D2, P2RX4, LTN1, RAB4B, CWC22, MRPL19, SUN3, ANXA2, SEC24C, CGAS, H2AC20, MTCH1, SPATA4, EOMES, SLC30A1, SDC4, ARF1, LAYN, INPP5B, ITGA7, LGALS9, MAGED1, RHOU, LHPP,
SCAP, DDX56, STARD3NL, PHLDB3, SLC1A3, PRPSAP2, PDGFA, SNPH, DDX49, POLN, FCER1G, RASA4, SURF2, GBX1, BNIP5, RARG, FDX2, SREBF2, NCAPD2, TFIP11, IFT38, CYP26C1, DHRS11, PPARD, TMEM184B,
CHST4, FOXO6, EFTUD2, NNT, MIR30A, CDK9, RASL12, GNG4, NAA50, NACAD, SPAG9, ATAD3A, SLC10A4, CIMIP6, ITPK1, SC5D, BRWD1, CCR10, OS9, TMEM44, RPS3A, PTAFR, SENP7, C12orf71, ARL16,
FAT1, RAD51AP1, RUSC2, C1orf35, NTN1, GYS1, CCDC57, HOXA1, RNF123, C11orf24, SLC16A10, AKIRIN1, GREB1L, TCHP, DNAJB11, KRIT1, SERPINE2, GBP3, KLHDC8A, MIR7-2, NOP56, TMEM14A, HYCC1, HS3ST4, PATL1,
DNAJB3P, CD55, HSPD1, SLC25A18, EBPL, TMEM208, APC, SP4, CDC25B, NUCLEOLIN, CDC42EP5, IRAK1BP1, TMOD1, ADAMTS19, AP5S1, SLC38A3, RBBP5, CEP112, PGS1, ADAMTSL1, SOX15, CSGALNACT1, ILRUN, RCAN1, CKAP2,
DSP, RHPN2, PARD6A, PDGFC, OTX2, LIPA, TINAGL1, MMP17, JAK2, IL10RB, DUSP15, GRM6, PBK, NDUFA8, DNAJB6, MALL, CNP, STYXL1, MTO1, LRRC47, RNPS1, COL15A1, MED13L, GLT8D2, MRGPRG,
EPS8L3, PUM2, COL23A1, SAXO4, PRDM10, ANAPC2, GRM8, SIRT6, SLC39A8, THOC6, SMO, MAN1C1, SNORA81, KPTN, IRGQ, NMRK2, MPG, ABHD10, MTAP, HOXB7, HYAL2, SPMAP2L, LBX2, SYDE2, CRYBA4,
SPTAN1, ALG3, LARGE1, SSR4, TMEM219, SPECC1, BBS2, DDX31, PVR, FBXO36, MIR210, BMAL1, ENKD1, RPRD1A, RPL37A, GTF3C6, IL17RB, DPY19L3, PLEKHB2, LRFN4, NT5E, GPR150, PARVG, IFIT2, POLR2I,
MAPKAPK3, DPF2, PPP1R12B, BOLA2, PIGG, RRAS2, LRRN4CL, MAN1A2, CA12, C19orf44, ASPHD2, COPS4, CHMP6, LIMK2, JUND, UQCC4, B4GALT4, MGARP, MIR92B, GEM, EPRS1, KLHDC3, APOL2, SLC12A4, GDPD2,
PMEPA1, MYOZ1, BEND6, TBC1D10C, RESF1, RALYL, FZD6, MIR128-2, PRKCSH, RB1, DMRT3, NUP85, ISL1, PPP1R3G, EID2B, SLC7A6, FBXL18, SLC17A9, TMEM59L, SPAG17, NCMAP, LTBP1, MIR34B, ASAH1, ACKR3,
KCTD12, KIF19, NAA80, PGBD1, TMA16, MMAA, CHCHD4, RHOG, LRRN1, TNFSF15, NEMP1, CLDN24, RAC3, INAVA, PGM3, AFG3L2, HCN1, TMEM176B, ID4, CHD4, IDH2, PMVK, GRM7, ACOT11, LCTL,
DAZAP2, C2CD2, DCAF7, PCOLCE2, KIFC3
